Organism: Homo sapiens
Source: Enrichr library Rummagene signatures
Set type: gene sets mined from supplementary tables of open-access papers
Resource: https://rummagene.com/

Labelled down (30):
- ANKH (ANKH inorganic pyrophosphate transport regulator)
- ANKRD1 (ankyrin repeat domain 1)
- AQP5 (aquaporin 5)
- ASS1 (argininosuccinate synthase 1)
- BDNF (brain derived neurotrophic factor)
- CAPN2 (calpain 2)
- CD151 (CD151 molecule (Raph blood group))
- CD44 (CD44 molecule (IN blood group))
- DOK1 (docking protein 1)
- DPYSL3 (dihydropyrimidinase like 3)
- DUSP1 (dual specificity phosphatase 1)
- ETS1 (ETS proto-oncogene 1, transcription factor)
- FEZ1 (fasciculation and elongation protein zeta 1)
- FEZ2 (fasciculation and elongation protein zeta 2)
- GADD45G (growth arrest and DNA damage inducible gamma)
- GLIPR2 (GLI pathogenesis related 2)
- GNG2 (G protein subunit gamma 2)
- GREM1 (gremlin 1, DAN family BMP antagonist)
- HBEGF (heparin binding EGF like growth factor)
- IL33R (interleukin 33 receptor)
- ITGA5 (integrin subunit alpha 5)
- LRIG1 (leucine rich repeats and immunoglobulin like domains 1)
- MICAL2 (microtubule associated monooxygenase, calponin and LIM domain containing 2)
- MSN (moesin)
- NPTX2 (neuronal pentraxin 2)
- PLAU (plasminogen activator, urokinase)
- RCAN2 (regulator of calcineurin 2)
- SPP1 (secreted phosphoprotein 1)
- THBS1 (thrombospondin 1)
- TPD52 (tumor protein D52)

Set: PMC5121332-ncomms13396-s6.xlsx-D14 down-Lmo2 bound-Unnamed 6
Study: PMC5121332
